Organism: Homo sapiens
Source: Enrichr library Rummagene kinases
Set type: gene sets mined from supplementary tables of open-access papers
Resource: https://rummagene.com/

Genes (330):
ABCD2, ADAMDEC1, AGTR2, AGXT, AHSG, AIF1, ALDH3A1, ALOX5AP, ALPG, ALPI, ALPP, AMN, AOAH, APOC1, APOC2, AQP9, ATP6V0D2, ATP6V1B1, B4GALNT4, BCL2A1, BSND, BTK, BTLA, BTN1A1, C1QA,
C1QB, C1QC, C3AR1, C8G, CABP7, CABYR, CARD14, CASP4, CASP5, CCL15, CCL18, CCL2, CCL23, CCL24, CCL3, CCL3L1, CCL3L3, CCL8, CCR1, CCR2, CCR5, CCR6, CD14, CD163, CD180,
CD200R1, CD200R1L, CD209, CD244, CD274, CD28, CD300A, CD300C, CD300LF, CD33, CD4, CD48, CD52, CD53, CD80, CD84, CD86, CDH8, CEBPE, CLCNKA, CLCNKB, CLEC10A, CLEC12A, CLEC4A, CLEC4C,
CLEC6A, CMKLR1, COL11A2, COL9A3, CPVL, CR1, CR1L, CRABP1, CRB2, CRHR2, CRTAM, CRYBB1, CSF1R, CSF2RB, CX3CR1, CXCL10, CXCL11, CXCL9, CYBB, CYP24A1, CYP2W1, CYP4F11, CYP4F12, CYP4F2, CYP4F3,
CYSLTR2, DCST2, DHRS2, DNAJC5B, DNASE2B, DOC2A, DOCK2, DOK2, DPYS, DQX1, EOMES, EVI2A, EVI2B, F13A1, FCER1G, FCER2, FCGR1A, FCGR1BP, FCGR2A, FCGR2B, FCGR2C, FCGR3A, FCGR3B, FCN1, FCN2,
FGF17, FOLR2, FOLR3, FOXL2, FPR1, FTCD, FXYD4, GAL3ST4, GALR3, GBP5, GFI1B, GFRA2, GIMAP4, GIMAP6, GPNMB, GPR141, GPR174, GPR31, GPR34, GPR65, GPR84, GPX2, GRPR, GZMK, HAMP,
HAVCR2, HBB, HBD, HCK, HCRTR2, HK3, HLA-DMB, HLA-DOA, HLA-DQA1, HLA-DQA2, HLA-DRA, HPX, HRG, HS3ST2, HSD11B1, HSF4, HTRA4, ICOS, IFITM5, IGSF6, IL10, IL13RA2, IL1B, IL21, IL21R,
IL2RA, IL4I1, INHA, IRF4, IRF8, ITGAD, ITGAM, ITGB2, ITLN1, ITLN2, KBTBD8, KCNA2, KCNJ10, KCNQ2, KRT17, KRTAP5-10, KRTAP5-2, KRTAP5-4, KRTAP5-7, KRTAP5-8, LAIR1, LAIR2, LAPTM5, LAX1, LCN12,
LCP1, LCP2, LILRA1, LILRA2, LILRA3, LILRA4, LILRA5, LILRA6, LILRB1, LILRB2, LILRB5, LIPA, LRRC25, LST1, LY6G6C, LY86, LYZ, MAPK15, MARCO, MMP12, MNDA, MPEG1, MRC1, MS4A4A, MS4A4E,
MS4A6A, MS4A6E, MS4A7, MSLN, MSMB, MSR1, MUC2, MUC6, NAIP, NCF1, NCF1B, NCF1C, NFAM1, OGN, OR4C6, P2RX7, P2RY10, P2RY12, P2RY13, PCSK9, PDCD1LG2, PDPN, PIK3AP1, PIK3CG, PILRB,
PKD1L2, PKHD1L1, PLA2G10, PLA2G2D, PLA2G7, PLEK, PNMT, PRG4, PROZ, PTAFR, PTCRA, PTPRC, PTPRO, PYHIN1, RASGEF1C, RGS13, RGS18, RHOV, RNASE6, RSPO1, RTN1, SAMSN1, SERPINA9, SH2D1A, SIGLEC10,
SIGLEC11, SIGLEC14, SIGLEC16, SIGLEC5, SIGLEC6, SIRPB1, SIRPD, SIRPG, SIT1, SLAMF7, SLAMF8, SLC17A8, SLC1A3, SLC2A5, SLC31A2, SLC37A2, SLC5A12, SLC7A7, SLCO2B1, SOST, SPINK4, SPN, SPP1, STX11, TAC3,
TAGAP, TASL, TAT, TCL1A, TDRD6, TESC, TFEC, TIFAB, TIMD4, TINAG, TLR4, TLR7, TLR8, TLX1, TM6SF1, TNFRSF8, TNFSF13B, TNFSF18, TNFSF8, TNNT2, TRAT1, TREM2, TRIM55, TRPM8, TTLL6,
TYROBP, UPB1, UPK2, VSIG4, WT1

Set: PMC10206047-Table7.XLSX-IR-DEGs-DEGs INSR
Study: PMC10206047
